Set: KEGG_MEDICUS_REFERENCE_REGULATION_OF_SYNAPTIC_PLASTICITY_P140CAP
Species: Homo sapiens
Database: MSigDB 2026.2.Hs, KEGG MEDICUS pathways
Description: Pathway Definition from KEGG: (TUBA+TUBB) == MAPRE3 == SRCIN1+SRC+CIT+CTTN -| CFL -| Actin. Regulation of synaptic plasticity, p140Cap. Pathway ID: N01838. Pathway type: Reference. Pathway class: nt06541 Cytoskeleton in neurons.
Exact source: N01838

Members (26):
- ACTB (actin beta)
- ACTG1 (actin gamma 1)
- CFL1 (cofilin 1)
- CFL2 (cofilin 2)
- CIT (citron rho-interacting serine/threonine kinase)
- CTTN (cortactin)
- MAPRE3 (microtubule associated protein RP/EB family member 3)
- SRC (SRC proto-oncogene, non-receptor tyrosine kinase)
- SRCIN1 (SRC kinase signaling inhibitor 1)
- TUBA1A (tubulin alpha 1a)
- TUBA1B (tubulin alpha 1b)
- TUBA1C (tubulin alpha 1c)
- TUBA3C (tubulin alpha 3c)
- TUBA3D (tubulin alpha 3d)
- TUBA3E (tubulin alpha 3e)
- TUBA4A (tubulin alpha 4a)
- TUBA8 (tubulin alpha 8)
- TUBB (tubulin beta class I)
- TUBB1 (tubulin beta 1 class VI)
- TUBB2A (tubulin beta 2A class IIa)
- TUBB2B (tubulin beta 2B class IIb)
- TUBB3 (tubulin beta 3 class III)
- TUBB4A (tubulin beta 4A class IVa)
- TUBB4B (tubulin beta 4B class IVb)
- TUBB6 (tubulin beta 6 class V)
- TUBB8 (tubulin beta 8 class VIII)
